Relations of Homo sapiens KNOP1 in curated interaction databases, through Pathway Commons

KNOP1 interacts with ABT1 (BioGRID) [PMID 33961781]; ADAR (BioGRID) [PMID 32433965]; ADARB1 (BioGRID) [PMID 32433965]; ANAPC15 (BioGRID) [PMID 33961781]; ANOS1 (BioGRID) [PMID 33961781]; AP2M1 (IntAct/BioGRID) [PMID 32296183]; APEX1 (BioGRID) [PMID 34079125]; ARHGEF19 (IntAct/BioGRID) [PMID 32203420]; ARHGEF4 (IntAct/BioGRID) [PMID 32203420]; ARL4D (BioGRID) [PMID 35844135]; AURKA (BioGRID) [PMID 32989298]; AURKAIP1 (IntAct/BioGRID) [PMID 29568061]; BRD2 (BioGRID) [PMID 31753913]; BRD3 (BioGRID) [PMID 31753913]; BRD4 (BioGRID) [PMID 31753913]; C8orf33 (IntAct/BioGRID) [PMID 28514442, 33961781]; CBX3 (BioGRID) [PMID 34079125]; CENPA (BioGRID) [PMID 34079125]; CENPB (IntAct/BioGRID) [PMID 28514442, 33961781]; CENPN (IntAct/BioGRID) [PMID 28514442, 33961781]; CENPU (IntAct/BioGRID) [PMID 28514442, 33961781]; CFAP141 (BioGRID) [PMID 33961781]; CHD3 (BioGRID) [PMID 28977666]; CHD4 (BioGRID) [PMID 28977666]; COIL (BioGRID) [PMID 34079125].
KNOP1 interacts with CSNK1E (BioGRID) [PMID 24981860]; DDRGK1 (BioGRID) [PMID 32807901]; DDX23 (BioGRID) [PMID 34079125]; DDX24 (IntAct/BioGRID) [PMID 28514442]; DDX31 (IntAct/BioGRID) [PMID 28514442]; DGCR8 (IntAct/BioGRID) [PMID 28514442, 33961781]; DHX15 (IntAct/BioGRID) [PMID 28514442, 33961781]; DKC1 (IntAct/BioGRID) [PMID 28514442]; DLST (IntAct/BioGRID) [PMID 29128334]; DOT1L (BioGRID) [PMID 35850772]; EBNA1BP2 (IntAct/BioGRID) [PMID 28514442, 33961781]; ELOA (BioGRID) [PMID 24981860]; ESR1 (IntAct/BioGRID) [PMID 31527615]; EXOSC4 (BioGRID) [PMID 33961781]; EZH2 (BioGRID) [PMID 27634302]; FBL (IntAct/BioGRID) [PMID 26186194, 29568061, 34079125]; FBXW7 (BioGRID) [PMID 33658012]; FGF13 (BioGRID) [PMID 33961781]; FGFBP1 (BioGRID) [PMID 33961781]; FTSJ3 (IntAct/BioGRID) [PMID 28514442, 33961781]; GLYR1 (IntAct/BioGRID) [PMID 28514442]; GNL2 (IntAct/BioGRID) [PMID 28514442, 33961781]; H1-1 (BioGRID) [PMID 26186194, 33961781]; H1-3 (BioGRID) [PMID 33961781]; H1-7 (BioGRID) [PMID 33961781].
KNOP1 interacts with H2AC11 (BioGRID) [PMID 33961781]; H2AC13 (BioGRID) [PMID 33961781]; H2AC15 (BioGRID) [PMID 33961781]; H2AC16 (BioGRID) [PMID 33961781]; H2AC17 (BioGRID) [PMID 33961781]; H2AC4 (BioGRID) [PMID 33961781]; H2AC8 (BioGRID) [PMID 33961781]; H2AJ (BioGRID) [PMID 33961781]; H2BC10 (BioGRID) [PMID 34079125]; H2BC4 (BioGRID) [PMID 34079125]; H2BC6 (BioGRID) [PMID 34079125]; H2BC7 (BioGRID) [PMID 34079125]; H2BC8 (BioGRID) [PMID 34079125]; H3-3A (BioGRID) [PMID 36089195]; H3-3B (BioGRID) [PMID 36089195]; H3C1 (IntAct/BioGRID) [PMID 29568061, 34079125, 36089195]; H3C10 (IntAct/BioGRID) [PMID 29568061, 34079125, 36089195]; H3C11 (IntAct/BioGRID) [PMID 29568061, 34079125, 36089195]; H3C12 (IntAct/BioGRID) [PMID 29568061, 34079125, 36089195]; H3C2 (IntAct/BioGRID) [PMID 29568061, 34079125, 36089195]; H3C3 (IntAct/BioGRID) [PMID 29568061, 34079125, 36089195]; H3C4 (IntAct/BioGRID) [PMID 29568061, 34079125, 36089195]; H3C6 (IntAct/BioGRID) [PMID 29568061, 34079125, 36089195]; H3C7 (IntAct/BioGRID) [PMID 29568061, 34079125, 36089195]; H3C8 (IntAct/BioGRID) [PMID 29568061, 34079125, 36089195].
KNOP1 interacts with H4C1 (BioGRID) [PMID 30804502]; H4C11 (BioGRID) [PMID 30804502]; H4C12 (BioGRID) [PMID 30804502]; H4C13 (BioGRID) [PMID 30804502]; H4C14 (BioGRID) [PMID 30804502]; H4C15 (BioGRID) [PMID 30804502]; H4C16 (BioGRID) [PMID 30804502]; H4C2 (BioGRID) [PMID 30804502]; H4C3 (BioGRID) [PMID 30804502]; H4C4 (BioGRID) [PMID 30804502]; H4C5 (BioGRID) [PMID 30804502]; H4C6 (BioGRID) [PMID 30804502]; H4C8 (BioGRID) [PMID 30804502]; H4C9 (BioGRID) [PMID 30804502]; HABP4 (BioGRID) [PMID 28695742]; HDLBP (BioGRID) [PMID 36244648]; HERC2 (IntAct/BioGRID) [PMID 28514442, 33961781]; IFI16 (BioGRID) [PMID 31665637]; IFI6 (BioGRID) [PMID 33961781]; ILF2 (IntAct/BioGRID) [PMID 26186194, 28514442]; ILF3 (BioGRID) [PMID 33961781]; KIF14 (BioGRID) [PMID 31586073]; KRR1 (BioGRID) [PMID 33961781]; LCA5 (IntAct/BioGRID) [PMID 26638075]; LIN28A (IntAct) [PMID 34816099].
KNOP1 interacts with LINC02910 (BioGRID) [PMID 33961781]; LLPH (BioGRID) [PMID 33961781]; LMNA (BioGRID) [PMID 34079125]; LRPAP1 (BioGRID) [PMID 24981860]; MAFB (BioGRID) [PMID 31822558]; MAGEB2 (BioGRID) [PMID 33961781]; MAK16 (IntAct/BioGRID) [PMID 28514442, 33961781]; MEN1 (BioGRID) [PMID 35850772]; MIR1-1 (BioGRID) [PMID 28431233]; MIR106A (BioGRID) [PMID 28431233]; MIR106B (BioGRID) [PMID 28431233]; MIR10B (BioGRID) [PMID 28431233]; MIR128-1 (BioGRID) [PMID 28431233]; MIR128-2 (BioGRID) [PMID 28431233]; MIR138-2 (BioGRID) [PMID 28431233]; MIR140 (BioGRID) [PMID 28431233]; MIR141 (BioGRID) [PMID 28431233]; MIR145 (BioGRID) [PMID 28431233]; MIR155 (BioGRID) [PMID 28431233]; MIR15B (BioGRID) [PMID 28431233]; MIR16-1 (BioGRID) [PMID 28431233]; MIR17 (BioGRID) [PMID 28431233]; MIR18A (BioGRID) [PMID 28431233]; MIR199A2 (BioGRID) [PMID 28431233]; MIR19A (BioGRID) [PMID 28431233].
KNOP1 interacts with MIR19B1 (BioGRID) [PMID 28431233]; MIR19B2 (BioGRID) [PMID 28431233]; MIR200A (BioGRID) [PMID 28431233]; MIR200B (BioGRID) [PMID 28431233]; MIR200C (BioGRID) [PMID 28431233]; MIR205 (BioGRID) [PMID 28431233]; MIR206 (BioGRID) [PMID 28431233]; MIR20A (BioGRID) [PMID 28431233]; MIR20B (BioGRID) [PMID 28431233]; MIR21 (BioGRID) [PMID 28431233]; MIR214 (BioGRID) [PMID 28431233]; MIR221 (BioGRID) [PMID 28431233]; MIR222 (BioGRID) [PMID 28431233]; MIR25 (BioGRID) [PMID 28431233]; MIR29A (BioGRID) [PMID 28431233]; MIR29B1 (BioGRID) [PMID 28431233]; MIR29B2 (BioGRID) [PMID 28431233]; MIR34A (BioGRID) [PMID 28431233]; MIR34B (BioGRID) [PMID 28431233]; MIR34C (BioGRID) [PMID 28431233]; MIR429 (BioGRID) [PMID 28431233]; MIR451A (BioGRID) [PMID 28431233]; MIR7-2 (BioGRID) [PMID 28431233]; MIR7-3 (BioGRID) [PMID 28431233]; MIR9-1 (BioGRID) [PMID 28431233].
KNOP1 interacts with MIR9-2 (BioGRID) [PMID 28431233]; MIR92A1 (BioGRID) [PMID 28431233]; MIR92A2 (BioGRID) [PMID 28431233]; MIR93 (BioGRID) [PMID 28431233]; MIR98 (BioGRID) [PMID 28431233]; MIRLET7A1 (BioGRID) [PMID 28431233]; MIRLET7B (BioGRID) [PMID 28431233]; MIRLET7C (BioGRID) [PMID 28431233]; MIRLET7D (BioGRID) [PMID 28431233]; MIRLET7E (BioGRID) [PMID 28431233]; MIRLET7F1 (BioGRID) [PMID 28431233]; MIRLET7F2 (BioGRID) [PMID 28431233]; MIRLET7G (BioGRID) [PMID 28431233]; MIRLET7I (BioGRID) [PMID 28431233]; MKI67 (IntAct/BioGRID) [PMID 26949251]; MNDA (IntAct/BioGRID) [PMID 25665578]; MYBBP1A (IntAct/BioGRID) [PMID 28514442]; MYC (BioGRID) [PMID 35013218]; MYCN (BioGRID) [PMID 35013218]; NAA40 (BioGRID) [PMID 33916271]; NEIL1 (BioGRID) [PMID 33961781]; NIFK (BioGRID) [PMID 33961781, 34079125]; NMNAT1 (IntAct/BioGRID) [PMID 28514442, 33961781]; NOL12 (BioGRID) [PMID 26186194]; NOP2 (IntAct/BioGRID) [PMID 28514442].
KNOP1 interacts with NOP56 (BioGRID) [PMID 34079125]; NPM1 (BioGRID) [PMID 26186194, 33961781, 35271311]; NR2C2 (BioGRID) [PMID 30463901]; NSD2 (IntAct/BioGRID) [PMID 28514442, 33961781]; NUP43 (BioGRID) [PMID 37689310]; NUP50 (BioGRID) [PMID 34079125]; OGT (BioGRID) [PMID 32994395]; OTUD6B (BioGRID) [PMID 36059274]; PARP1 (BioGRID) [PMID 34079125]; PIP4K2A (BioGRID) [PMID 24981860]; PIP4K2C (BioGRID) [PMID 24981860]; POLR1E (BioGRID) [PMID 34079125]; POLR1G (BioGRID) [PMID 34079125]; PPAN (IntAct/BioGRID) [PMID 28514442, 33961781]; PPP1R15A (IntAct) [PMID 29109149]; PRKRA (BioGRID) [PMID 33961781]; PRPF38B (BioGRID) [PMID 24981860]; PRPF4 (BioGRID) [PMID 24981860]; PRR11 (BioGRID) [PMID 26186194]; PTMA (BioGRID) [PMID 35271311]; PUM3 (IntAct/BioGRID) [PMID 28514442, 33961781]; RAF1 (BioGRID) [PMID 36244648]; RARA (BioGRID) [PMID 26186194, 33961781, 35271311]; RBM19 (BioGRID) [PMID 33961781]; RBM28 (IntAct/BioGRID) [PMID 28514442, 33961781].
KNOP1 interacts with RBM34 (IntAct/BioGRID) [PMID 28514442, 33961781]; RBM4B (BioGRID) [PMID 26186194, 33961781]; RBMX2 (IntAct/BioGRID) [PMID 28514442]; REST (BioGRID) [PMID 27976729]; REXO4 (BioGRID) [PMID 33961781]; RHOJ (BioGRID) [PMID 31871319]; RNF151 (BioGRID) [PMID 33961781]; RPF2 (IntAct/BioGRID) [PMID 28514442, 33961781]; RPL10 (BioGRID) [PMID 33961781]; RPL10A (IntAct/BioGRID) [PMID 28514442]; RPL11 (BioGRID) [PMID 33961781]; RPL13 (IntAct/BioGRID) [PMID 28514442, 33961781]; RPL13A (BioGRID) [PMID 33961781]; RPL14 (BioGRID) [PMID 33961781]; RPL17 (BioGRID) [PMID 33961781]; RPL18A (BioGRID) [PMID 33961781]; RPL19 (BioGRID) [PMID 33961781]; RPL22 (BioGRID) [PMID 33961781]; RPL23A (BioGRID) [PMID 33961781]; RPL26L1 (IntAct/BioGRID) [PMID 28514442, 33961781]; RPL27 (IntAct/BioGRID) [PMID 28514442]; RPL3 (IntAct/BioGRID) [PMID 28514442, 33961781]; RPL30 (BioGRID) [PMID 33961781]; RPL31 (BioGRID) [PMID 33961781, 34079125]; RPL35 (BioGRID) [PMID 33961781].
KNOP1 interacts with RPL36 (IntAct/BioGRID) [PMID 28514442, 33961781]; RPL36AL (BioGRID) [PMID 33961781]; RPL37A (IntAct/BioGRID) [PMID 28514442, 33961781]; RPL4 (BioGRID) [PMID 33961781]; RPL5 (IntAct/BioGRID) [PMID 28514442]; RPL7A (IntAct/BioGRID) [PMID 28514442, 33961781]; RPL8 (BioGRID) [PMID 33961781]; RPLP0 (BioGRID) [PMID 33961781]; RPS10 (BioGRID) [PMID 33961781]; RPS16 (BioGRID) [PMID 33961781]; RPS19 (BioGRID) [PMID 33961781]; RPS2 (IntAct/BioGRID) [PMID 26186194, 28514442, 33961781]; RPS24 (BioGRID) [PMID 34079125]; RPS3A (IntAct/BioGRID) [PMID 28514442, 33961781]; RPS6 (IntAct/BioGRID) [PMID 29568061, 33961781, 34079125]; RPS8 (IntAct/BioGRID) [PMID 28514442, 33961781]; RPS9 (BioGRID) [PMID 33961781]; RPSA2 (BioGRID) [PMID 33961781]; RRP1B (IntAct) [PMID 20926688]; RRP8 (IntAct/BioGRID) [PMID 28514442, 33961781]; RRS1 (IntAct/BioGRID) [PMID 28514442]; RSL1D1 (BioGRID) [PMID 33961781]; RTCB (BioGRID) [PMID 35271311]; SERBP1 (BioGRID) [PMID 28695742]; SHQ1 (IntAct/BioGRID) [PMID 28514442, 33961781].
KNOP1 interacts with SLTM (BioGRID) [PMID 24981860]; SNRNP40 (BioGRID) [PMID 37689310]; SNRNP70 (IntAct/BioGRID) [PMID 28514442, 29802200]; SPOUT1 (BioGRID) [PMID 24981860]; SRP9 (BioGRID) [PMID 35271311]; SRPK2 (IntAct/BioGRID) [PMID 32707033]; SRRM1 (BioGRID) [PMID 24981860]; SRSF1 (BioGRID) [PMID 33961781]; SRSF12 (IntAct/BioGRID) [PMID 28514442, 33961781]; SRSF4 (BioGRID) [PMID 33961781]; SRSF5 (BioGRID) [PMID 33961781]; SRSF6 (BioGRID) [PMID 33961781]; STAU1 (IntAct/BioGRID) [PMID 28514442, 33961781]; SYNCRIP (IntAct/BioGRID) [PMID 28514442]; TACO1 (BioGRID) [PMID 24981860]; TERF2IP (BioGRID) [PMID 34079125]; TIPARP (BioGRID) [PMID 35439318]; TRIM25 (BioGRID) [PMID 29117863]; TRIM50 (BioGRID) [PMID 28431233]; UBTF (IntAct/BioGRID) [PMID 28514442]; UQCR11 (BioGRID) [PMID 33961781]; UTP4 (BioGRID) [PMID 34079125]; WDR46 (BioGRID) [PMID 28514442, 33961781]; ZBTB47 (BioGRID) [PMID 33961781]; ZC3H18 (BioGRID) [PMID 29298432].
KNOP1 interacts with ZC3HAV1 (BioGRID) [PMID 33961781]; ZCCHC17 (IntAct/BioGRID) [PMID 28514442]; ZFP62 (IntAct/BioGRID) [PMID 28514442, 33961781]; ZNF106 (IntAct/BioGRID) [PMID 28514442, 33961781]; ZNF330 (BioGRID) [PMID 34079125]; ZNF346 (BioGRID) [PMID 33961781]; ZNF512 (IntAct/BioGRID) [PMID 28514442, 33961781]; ZNF574 (BioGRID) [PMID 33961781]; ZNF668 (BioGRID) [PMID 33961781]; ZRANB1 (BioGRID) [PMID 35944360].